Organism: Homo sapiens
Source: KEA3, Cheng.PPI library
Content: binding partners compiled by Cheng and colleagues

Interacting proteins (11):
CDC25C CHEK2 CIB1 MAP2K1 MAPK1 PRNP PTPRC SUMO1 TP53 TRIP13 VRK1

Kinase: PLK3 (polo like kinase 3)
